Organism: Homo sapiens
Source: CellMarker 2.0
Tissue: Undefined
Condition: Peritoneal carcinomatosis

Marker genes (1):
- EPCAM (epithelial cell adhesion molecule): experiment (PMID 32345613)

Cell type: Epithelial cell, Undefined, Peritoneal carcinomatosis
Cell Ontology: CL:0000066
Papers: YAP1 mediates gastric adenocarcinoma peritoneal metastases that are attenuated by YAP1 inhibition. Gut 2020 (PMID 32345613)
